# MHHCALL2

Organism: Homo sapiens
Source: Harmonizome dataset CCLE Cell Line Gene CNV Profiles
Set type: cell line
Association: gene-cell line associations by copy number variation of gene across cell lines
Measurement: copy number variation by microarray

disease: leukemia, pre-B cell (Cell Line Ontology, CLO_0007715)

High copy number (524):
UACA, GABRR2, GAS7, ENPP1, DIP2A, LINC00160, CLIC6, LINC01426, LINC00310, RCAN1, SMIM11, KCNE2, MRPS6, RUNX1-IT1, NAV2, LINC01548, EPCIP, ZNF365, KCNE1, PAXBP1-AS1, CFAP298, EPCIP-AS1, OLIG1, OLIG2, MIR802,
SYNJ1, RUNX1, DONSON, IL10RB-DT, IFNAR2, TCP10L, SHLD2P1, IFNGR2, PAXBP1, TMEM236, IFNAR1, CRYZL1, SLC5A3, LINC00649, ATP5PO, KRTAP19-1, KRTAP19-2, KRTAP19-3, KRTAP19-4, KRTAP19-5, KRTAP13-4, KRTAP13-3, KRTAP15-1, GRIK1-AS1, KRTAP13-1,
KRTAP26-1, KRTAP27-1, MIR4327, KRTAP13-2, KRTAP23-1, KRTAP24-1, CLDN8, KRTAP25-1, LINC00307, LINC00515, MIR155HG, MIR155, GABPA, JAM2, ATP5PF, LINC00158, CBR1, SETD4, SON, GART, TMEM50B, WDR4, ICOSLG, DNMT3L, CFAP410,
AIRE, PFKL, GTF2H2, LOC647859, DNAJC28, KRTAP19-8, KRTAP10-1, KRTAP10-2, KRTAP10-3, TSPEAR-AS2, KRTAP10-4, KRTAP10-5, KRTAP10-7, LOC339622, CLDN17, ITSN1, CBR3, DIP2A-IT1, KRTAP7-1, KRTAP8-1, KRTAP19-6, KRTAP6-2, KRTAP22-2, KRTAP22-1, KRTAP20-3,
KRTAP20-4, KRTAP20-1, KRTAP6-3, KRTAP20-2, KRTAP19-7, KRTAP6-1, KRTAP21-2, KRTAP21-1, KRTAP21-3, KRTAP11-1, DSCAM-AS1, MIR4760, LINC00323, DSCAM-IT1, MX1, FAM3B, MIR3197, BACE2, MX2, PLAC4, RIPK4, LINC00111, LINC00479, LINC00112, PDE9A,
LINC00163, SSR4P1, PICSAR, UBE2G2, SUMO3, PTTG1IP, LINC00159, MRAP, SOD1, MIS18A, CBS, SCAF4, U2AF1, APP, PKNOX1, LINC00305, SERPINB8, HMSD, SERPINB10, ESCO1, SERPINB2, KRTAP10-8, KRTAP12-2, KRTAP12-1, KRTAP12-4,
KRTAP10-11, KRTAP10-9, KRTAP12-3, KRTAP10-12, LINC01630, NDUFV3, VPS26C, DSCR9, PIGP, RIPPLY3, LOC400654, LINC00113, MIR4759, ADAMTS5, DCC, YBEY, C21orf58, LOC284294, PCNT, EVA1C, URB1-DT, URB1, SNORA80A, MYO5B, LINC00161,
ADAMTS1, CFAP53, CXXC1, MBD1, MIR4320, SKA1, LRRC3, LRRC3-DT, LINC00314, TRPM2, KRTAP10-6, CSTB, LOC284837, RRP1, PDXK, CRYAA, CHAF1B, SIM2, MORC3, MIR320C1, DYRK1A, PCP4, CBR3-AS1, RPL17, SNORD58C,
MIR1539, SNORD58A, SNORD58B, C18orf32, ACAA2, RPL17-C18orf32, SCARNA17, LIPG, PRDM15, ZNF295-AS1, ZBTB21, ZBTB7C, TFF3, ABCG1, SLX9, LINC01547, ITGB2-AS1, ITGB2, SNRPD1, MEX3C, TFF2, GREB1L, MIR4743, CLDN14, MIR5583-2,
MIR5583-1, HEMK2, RSPH1, TFF1, TMPRSS3, UMODL1-AS1, UBASH3A, MAPK4, MRO, ME2, ELAC1, LOC729950, SS18, MRPL39, MCM3AP-AS1, MCM3AP, LSS, SYT4, PWP2, GATD3, PSMA8, LINC00189, BACH1, MAP3K7CL, RWDD2B,
CCT8, LTN1, USP16, HLCS, DOP1B, RRP1B, GRIK1-AS2, ABHD3, ATP5F1A, HDHD2, IER3IP1, KCNJ6, ARK2N, HAUS1, SMAD2, LOC100505549, PIAS2, IGSF5, KRTAP10-10, ADARB1, SPATC1L, FTCD, LINC00317, ELOA2, ELOA3DP,
ELOA3P, ELOA3BP, KATNAL2, SNORA37, MBD2, C18orf54, POLI, STARD6, CYYR1, GRIK1, SLC37A1, TPGS2, IL10RB, AQP4-AS1, LINC00319, NOL4, DSCAM, POFUT2, LOC642852, LOC100505474, LINC00313, LOC100129027, B3GALT5, PRMT2, AGPAT3,
TRAPPC10, SERPINB7, MIR122, MIR3591, TIAM1, RIT2, FECH, NARS1, ONECUT2, BOD1L2, ST8SIA3, LINC-ROR, LINC00114, LINC00308, ARK2C, ETS2, D21S2088E, TAF4B, TMPRSS15, LOXHD1, KCNJ15, COL6A1, NAIP, MIR4529, COL18A1-AS2,
COL18A1-AS1, TXNL1, CCDC68, LINC00320, RAB27B, MIR133A1, MIR1-2, TCF4, C2CD2, DSCR10, LINC03147, DYM, DYNAP, MIR4744, C21orf91, CDH20, SMAD7, C21orf91-OT1, CTIF, AQP4, CHST9, SERPINB5, SH3BGR, LCA5L, SERPINB13,
SERPINB12, SERPINB4, VPS4B, KDSR, ZCCHC2, PHLPP1, ALPK2, GAREM1, ZNF532, PMAIP1, SERPINB11, HRH4, TNFRSF11A, PCBP3, GET1, MIRLET7C, MIR99A, DSCR4, DSCR8, LOC100133286, MC4R, TTC3, CHODL, MIR4319, COL6A2,
SETBP1, INO80C, RNF152, OACYLP, C18ORF21, PSMG1, CCBE1, BRWD1-AS1, LMAN1, CPLX4, RAX, WBP11P1, RELCH, FHOD3, S100B, MALT1, KC6, IMPACT, MEP1B, PCAT18, ZNF397, ZSCAN30, ZNF24, ZNF271P, ZNF396,
MIR3975, ASXL3, ST8SIA5, HMGN1, CELF4, SLC14A1, ZNF521, WDR7, PSTPIP2, PIK3C3, KIAA1328, LINC01549, B3GALT5-AS1, MIB1, MIR302F, SLC39A6, ELP2, GRP, SEC11C, MOCOS, MIR187, DTNA, BRWD1, RNF138, MIR4318,
MIR320C2, PIGN, KCTD1, BCL2, GALNT1, CABYR, NEDD4L, CDH2, MIR125B2, SIGLEC15, EPG5, RNF125, SLC14A2, MAPRE2, CXADR, BTG3, OSBPL1A, TSPEAR, SLC25A52, TRAPPC8, LOC100652770, DSG2, TTR, B4GALT6, KLHL14,
MIR4741, DSC1, DSG1, CABLES1, DSC2, RBBP8, CTAGE1, ANO3, MIR99AHG, DSG3, LINC00907, DSG4, DSC3, GATA6, GUSBP9, LIPI, HUNK, SERPINB3, RIOK3, SLC35D4, NCAM2, NRIP1, MC5R, HSPA13, ANKRD20A11P,
ROCK1, MIR924HG, CCDC178, MIR4526, MIMS1, RNMT, SAMSN1, SAMSN1-AS1, LOC388813, ABCC13, CXADRP3, POTEC, RPRD1A, UMODL1, TTC39C, CYP4F35P, RMC1, MC2R, ANKRD29, NPC1, MIR5190, LAMA3, RBM11, SIK1, C18orf61,
LDLRAD4-AS1, CIDEA, ATP8B1, ANKRD20A5P, NAPG, APCDD1, MPPE1, CEP76, PTPN2, PSMG2, AFG3L2, PRELID3A, CEP192, SEH1L, TUBB6, MIR3156-2, SPIRE1, LOC644669, TXNDC2, VAPA, CHMP1B, IMPA2, ZNF519, RAB31

Low copy number (42):
- NR2C2 (nuclear receptor subfamily 2 group C member 2)
- PVR (PVR cell adhesion molecule)
- UBE2R2 (ubiquitin conjugating enzyme E2 R2)
- C8orf34 (chromosome 8 open reading frame 34)
- TMEM170A (transmembrane protein 170A)
- OLFML1 (olfactomedin like 1)
- LINC00534 (long independently transcribed non-coding RNA 534)
- ZNG1B (Zn regulated GTPase metalloprotein activator 1B)
- FAM47E (family with sequence similarity 47 member E)
- RAD51B (RAD51 paralog B)
- SPEF2 (sperm flagellar and cilia associated 2)
- LIN52 (lin-52 DREAM MuvB core complex component)
- FAM66B (family with sequence similarity 66 member B)
- ESRRG (estrogen related receptor gamma)
- RIMS2 (regulating synaptic membrane exocytosis 2)
- ACACB (acetyl-CoA carboxylase beta)
- DPYS (dihydropyrimidinase)
- TRPC6 (transient receptor potential cation channel subfamily C member 6)
- FAM66E (family with sequence similarity 66 member E)
- NPSR1 (neuropeptide S receptor 1)
- NELL2 (neural EGFL like 2)
- SASH1 (SAM and SH3 domain containing 1)
- TNR (tenascin R)
- DZIP1L (DAZ interacting zinc finger protein 1 like)
- LDLRAD3 (low density lipoprotein receptor class A domain containing 3)
- SHC2 (SHC adaptor protein 2)
- NBEAL1 (neurobeachin like 1)
- NPSR1-AS1 (NPSR1 antisense RNA 1)
- SDHAP1 (SDHA pseudogene 1)
- OR4M2 (olfactory receptor family 4 subfamily M member 2)
- PLCD3 (phospholipase C delta 3)
- ELOVL6 (ELOVL fatty acid elongase 6)
- DPP6 (dipeptidyl peptidase like 6)
- CFAP299 (cilia and flagella associated protein 299)
- CACNA1C (calcium voltage-gated channel subunit alpha1 C)
- GBE1 (1,4-alpha-glucan branching enzyme 1)
- KCNMA1 (potassium calcium-activated channel subfamily M alpha 1)
- LOC100134317
- LOC727924
- LINC00665 (long independently transcribed non-coding RNA 665)
- FBXL7 (F-box and leucine rich repeat protein 7)
- VAV2 (vav guanine nucleotide exchange factor 2)
